chromosome organization involved in meiotic cell cycle
Rattus norvegicus, Gene Ontology annotations

A process of chromosome organization that is involved in a meiotic cell cycle.

Identifier: GO:0070192
Synonyms: chromosome organisation involved in meiosis; meiotic chromosome organization
Parent terms: is a chromosome organization; is a meiotic cell cycle process
Child terms with annotated genes: homologous chromosome pairing at meiosis (63); synaptonemal complex assembly (27); meiotic chromosome condensation (7); meiotic telomere clustering (15)
Aspect: biological process
Evidence codes: IBA biological aspect of ancestor; IEA electronic annotation; ISO sequence orthology

Genes annotated directly (4):
- Haspin (histone H3 associated protein kinase): involved in, ISO
- Meioc (meiosis specific with coiled-coil domain): involved in, IEA; ISO
- Rad50 (RAD50 double strand break repair protein): acts upstream of or within, ISO | involved in, IBA
- Dmc1 (DNA meiotic recombinase 1): involved in, IBA

Genes annotated directly: acts upstream of or within, ISO (5):
Atm, Atrx, Ccne1, Ccne2, Rad51

Further genes annotated to more specific terms (70):
- Ago4 (argonaute RISC component 4)
- Ankrd31 (ankyrin repeat domain 31)
- Bag6 (BAG cochaperone 6)
- Bend2 (BEN domain containing 2)
- Brip1 (BRCA1 interacting DNA helicase 1)
- C14h1orf146 (similar to human chromosome 1 open reading frame 146)
- Ccnb1ip1 (cyclin B1 interacting protein 1)
- Cep63 (centrosomal protein 63)
- Cpeb1 (cytoplasmic polyadenylation element binding protein 1)
- Ehmt2 (euchromatic histone lysine methyltransferase 2)
- Fancd2 (FA complementation group D2)
- Fbxo47 (F-box protein 47)
- Hormad1 (HORMA domain containing 1)
- Hormad2 (HORMA domain containing 2)
- Iho1 (interactor of HORMAD1 1)
- Kash5 (KASH domain containing 5)
- Mael (maelstrom spermatogenic transposon silencer)
- Majin (membrane anchored junction protein)
- Mastl (microtubule associated serine/threonine kinase-like)
- Mcmdc2 (minichromosome maintenance domain containing 2)
- Mei1 (meiotic double-stranded break formation protein 1)
- Mei4 (meiotic double-stranded break formation protein 4)
- Meiob (meiosis specific with OB-fold)
- Mlh1 (mutL homolog 1)
- Mlh3 (mutL homolog 3)
- Mnd1 (meiotic nuclear divisions 1)
- Morc2b (microrchidia 2B)
- Mre11 (MRE11 double strand break repair nuclease)
- Msh4 (mutS homolog 4)
- Msh5 (mutS homolog 5)
- Ncapd2 (non-SMC condensin I complex, subunit D2)
- Ncapd3 (non-SMC condensin II complex, subunit D3)
- Ncaph (non-SMC condensin I complex, subunit H)
- Ncaph2 (non-SMC condensin II complex, subunit H2)
- Ndc1 (NDC1 transmembrane nucleoporin)
- Prdm9 (PR/SET domain 9)
- Psmc3ip (PSMC3 interacting protein)
- Rad21l1 (RAD21 cohesin complex component like 1)
- Rec8 (REC8 meiotic recombination protein)
- Rnf212 (ring finger protein 212)
- Rnf212b (ring finger protein 212B)
- Shoc1 (shortage in chiasmata 1)
- Sirt7 (sirtuin 7)
- Six6os1 (Six6 opposite strand transcript 1)
- Skp1 (S-phase kinase-associated protein 1)
- Smc2 (structural maintenance of chromosomes 2)
- Smc4 (structural maintenance of chromosomes 4)
- Spata22 (spermatogenesis associated 22)
- Spdya (speedy/RINGO cell cycle regulator family member A)
- Spidr (scaffold protein involved in DNA repair)
- Spo11 (SPO11 initiator of meiotic double strand breaks)
- Stag3 (STAG3 cohesin complex component)
- Sun1 (Sad1 and UNC84 domain containing 1)
- Syce1 (synaptonemal complex central element protein 1)
- Syce1l (synaptonemal complex central element protein 1-like)
- Syce2 (synaptonemal complex central element protein 2)
- Syce3 (synaptonemal complex central element protein 3)
- Sycp1 (synaptonemal complex protein 1)
- Sycp3 (synaptonemal complex protein 3)
- Syde1 (synapse defective Rho GTPase activating protein 1)
- Terb1 (telomere repeat binding bouquet formation protein 1)
- Terb2 (telomere repeat binding bouquet formation protein 2)
- Terf1 (telomeric repeat binding factor 1)
- Tex11 (testis expressed 11)
- Tex12 (testis expressed 12)
- Tex15 (testis expressed 15, meiosis and synapsis associated)
- Trip13 (thyroid hormone receptor interactor 13)
- Ube2b (ubiquitin-conjugating enzyme E2B)
- Wapl (WAPL cohesin release factor)
- Zcwpw1 (zinc finger CW-type and PWWP domain containing 1)
